Relations of Homo sapiens TUBA4A in MSigDB transcription factor motif sets, through Pathway Commons

TUBA4A has its expression controlled by ARNT; CUX1; ITGAL; JUN; MAFG; MAX; MEF2A; MYC; MYOD1; NFE2; NFE2L1; NFE2L2; PAX4; REPIN1; TBP; TCF12; TCF3; TFAP4; ZEB1.